# protein storage vacuole organization

Organism: Arabidopsis thaliana
Source: Gene Ontology annotations
Aspect: biological process
Evidence codes: IBA biological aspect of ancestor; IDA direct assay; IMP mutant phenotype

A process that is carried out at the cellular level which results in the assembly, arrangement of constituent parts, or disassembly of a protein storage vacuole, a storage vacuole that contains a lytic vacuole.

Genes annotated directly (10):
- MYB81 (myb domain protein 81): involved in, IBA
- MYB101 (myb domain protein 101): involved in, IMP PMID:20699403; IBA
- AT5G01075 (Glycosyl hydrolase family 35 protein): acts upstream of or within, IMP PMID:27613850
- AT2G32760 (UV radiation resistance-associated protein): acts upstream of or within positive effect, IMP PMID:29184027
- MYB120 (myb domain protein 120): involved in, IBA
- MYB33 (myb domain protein 33): involved in, IMP PMID:20699403; IBA
- delta-ADR (delta-adaptin): acts upstream of or within, IMP PMID:21670741
- VTI1B (Vesicle transport v-SNARE family protein): acts upstream of or within positive effect, IDA PMID:17360696; IMP PMID:17360696
- MYB65 (myb domain protein 65): involved in, IMP PMID:20699403; IBA
- MYB97 (myb domain protein 97): involved in, IBA

Shown not to apply (1):
- SGR4 (Vesicle transport v-SNARE family protein): acts upstream of or within positive effect, IDA PMID:17360696; IMP PMID:17360696

Identifier: GO:1990019
Parent terms: is a vacuole organization
